GO term: tetrahydrofolate metabolic process
Species: Escherichia coli K-12
Database: Gene Ontology annotations
Description: The chemical reactions and pathways involving tetrahydrofolate, 5,6,7,8-tetrahydrofolic acid, a folate derivative bearing additional hydrogens on the pterin group.
Identifier: GO:0046653
Synonyms: tetrahydrofolate metabolism
Parent terms: is a folic acid-containing compound metabolic process
Child terms with annotated genes: 10-formyltetrahydrofolate metabolic process (3); tetrahydrofolate biosynthetic process (17)
Aspect: biological process
Evidence codes: IBA biological aspect of ancestor

Genes annotated directly (3):
- metH (cobalamin-dependent methionine synthase): involved in, IBA
- purU (formyltetrahydrofolate deformylase): involved in, IBA
- glyA (serine hydroxymethyltransferase): involved in, IBA

Further genes annotated to more specific terms (15):
fau, folA, folB, folC, folD, folE, folK, folM, folP, metE, metF, nudB, pabA, pabB, pabC
